# ADSL

Organism: Homo sapiens
Source: miEAA, NPInter mature

microRNAs (16):
- hsa-miR-103a-2-5p
- hsa-miR-155-3p
- hsa-miR-18a-3p
- hsa-miR-18b-5p
- hsa-miR-22-3p
- hsa-miR-29a-5p
- hsa-miR-29b-2-5p
- hsa-miR-31-5p
- hsa-miR-365a-3p
- hsa-miR-365b-3p
- hsa-miR-4735-5p
- hsa-miR-4782-5p
- hsa-miR-499a-3p
- hsa-miR-532-3p
- hsa-miR-670-5p
- hsa-miR-93-3p
